GO term: negative regulation of high-density lipoprotein particle clearance
Species: Bos taurus
Database: Gene Ontology annotations
Description: Any process that decreases the rate, frequency or extent of high-density lipoprotein particle clearance. High-density lipoprotein particle clearance is the process in which a high-density lipoprotein particle is removed from the blood via receptor-mediated endocytosis and its constituent parts degraded.
Identifier: GO:0010987
Parent terms: is a regulation of high-density lipoprotein particle clearance; is a negative regulation of lipoprotein particle clearance
Regulates: negatively regulates high-density lipoprotein particle clearance
Aspect: biological process
Evidence codes: IBA biological aspect of ancestor

Genes annotated directly (1):
- APOC3 (apolipoprotein C3): involved in, IBA
